# calcium activated phosphatidylcholine scrambling

Organism: Canis lupus familiaris
Source: Gene Ontology annotations
Aspect: biological process
Evidence codes: IEA electronic annotation

The movement of a population of phosphatidylcholine molecules from one leaflet of the plasma membrane bilayer to the opposite leaflet as a result of a calcium stimulus.

Genes annotated directly (2):
- ANO6 (anoctamin 6): involved in, IEA
- PLSCR4 (phospholipid scramblase 4): involved in, IEA

Identifier: GO:0061590
Parent terms: is a calcium activated phospholipid scrambling
